Disease: myelomeningocele
Species: Xenopus tropicalis
Database: Alliance of Genome Resources disease annotations
Description: A spina bifida characterized by protrusion of the spinal cord through an opening, covered by meningeal membranes.
Identifier: DOID:0060326
Synonyms: acquired meningomyelocele; acquired meningomyeloceles; Acquired Myelomeningocele; acquired myelomeningoceles; meningomyelocele; Meningomyeloceles
Parent terms: is a spina bifida; is a neural tube defect; is a spinal cord disease
Evidence codes: IEA electronic annotation

Associated genes (1):
- slc2a1 (solute carrier family 2 (facilitated glucose transporter), member 1): implicated via orthology, IEA based on SLC2A1 (Hsa)
